# hydroflumethiazide

Organism: Homo sapiens
Source: DSigDB
Evidence: ChEMBL activity

Targets (1):
- KDM4E (lysine demethylase 4E): Potency 25118.9 nM
